Organism: Homo sapiens
Source: Enrichr library Jensen COMPARTMENTS
Set type: proteins located in a subcellular compartment
Resource: http://compartments.jensenlab.org/

Genes (53):
AP1B1, AP1G1, AP1M1, AP1M2, AP1S1, AP1S2, AP1S3, AP2A1, AP2A2, AP2B1, AP2M1, AP2S1, APOB, CD207, CD74, CD9, CLTC, CLVS1, CLVS2, CPNE6, CTLA4, DNM2, DVL2, EPN2, EPS15,
FCGR1A, FCGR1BP, FZD2, FZD4, FZD5, HBEGF, HLA-DPA1, HLA-DPB1, HLA-DQA2, HLA-DRA, HLA-DRB1, HLA-DRB5, INPP5F, LDLR, LMBRD1, RAB35, ROR2, SFTA3, SFTPA1, SFTPA2, SFTPB, SFTPC, SFTPD, SGIP1, SH3GL2,
SLC18A3, TYRP1, WNT5A

Gene list: clathrin-coated endocytic vesicle
